Disease: Parkinson's disease 15
Species: Rattus norvegicus
Database: Alliance of Genome Resources disease annotations
Description: An early-onset Parkinson's disease that has material basis in mutation in the FBXO7 gene on chromosome 22q12.3.
Identifier: DOID:0060372
Synonyms: autosomal recessive early-onset Parkinson's disease 15; autosomal recessive early-onset Parkinson disease 15; pallido-pyramidal disease; pallido-pyramidal syndrome; pallidopyramidal syndrome; PARK15
Parent terms: is a autosomal recessive disease; is a early-onset Parkinson's disease; is a syndrome; is a blepharospasm
Evidence codes: IEA electronic annotation

Associated genes (1):
- Fbxo7 (F-box protein 7): implicated via orthology, IEA based on FBXO7 (Hsa)
